abnormal pleural cavity morphology
Mus musculus (genes given as human orthologs), Harmonizome dataset MPO Gene-Phenotype Associations

any structural anomaly of the potential space between the two pleurae (visceral and parietal) of the lungs; the pleural cavity, with its associated pleurae, aids optimal functioning of the lungs during breathing; it normally contains a thin film of serous fluid which lubricates the opposed pleural membranes so that they can glide smoothly against one another during ventilation (Mammalian Phenotype Ontology, MP_0012684)

Link: http://www.informatics.jax.org/searches/Phat.cgi?id=MP:0012684
Set type: phenotype
Association: gene-phenotype associations from phenotyping studies of knockout mice
Measurement: association by various assays depending on phenotype

Genes (2):
ANGPT2, NKX2-1
